# Closed Head Injuries

Organism: Homo sapiens
Source: Rat Genome Database disease ontology annotations
Evidence codes: IDA direct assay; IEP expression pattern; ISO sequence orthology

Traumatic injuries to the cranium where the integrity of the skull is not compromised and no bone fragments or other objects penetrate the skull and DURA MATER. This frequently results in mechanical injury being transmitted to intracranial structures which may produce TRAUMATIC BRAIN INJURIES, hemorrhage, or CRANIAL NERVE INJURIES. (From Rowland, Merritt's Textbook of Neurology, 9th ed, p417)

Genes annotated directly (6):
- BECN1 (beclin 1): ISO PMID:16004578
- VIM (vimentin): ISO PMID:8833197
- IGFBP3 (insulin like growth factor binding protein 3): IEP PMID:12002507
- IGF1 (insulin like growth factor 1): IEP PMID:12002507
- GOT1 (glutamic-oxaloacetic transaminase 1): IDA PMID:17014847
- GFAP (glial fibrillary acidic protein): ISO PMID:8833197

Further genes annotated to more specific terms (7):
DRD3, PTGS2, PTGS1, IL6, DRD2, PTGER2, DRD4

Identifier: DOID:9006008
Synonyms: Blunt Head Injuries; Blunt Head Injury; Closed Head Injury; Closed Head Trauma; Closed Head Traumas; Nonpenetrating Head Injuries
Parent terms: is a Nonpenetrating Wounds; is a Craniocerebral Trauma
Child terms with annotated genes: Brain Concussion (7)
